Organism: Homo sapiens
Source: Enrichr library Jensen TISSUES
Set type: genes or proteins expressed in a tissue or cell type
Resource: http://tissues.jensenlab.org/

Genes (19):
- DR1 (down-regulator of transcription 1)
- DYNLT1 (dynein light chain Tctex-type 1)
- HLA-A (major histocompatibility complex, class I, A)
- HLA-B (major histocompatibility complex, class I, B)
- HLA-DPB1 (major histocompatibility complex, class II, DP beta 1)
- HLA-DQA1 (major histocompatibility complex, class II, DQ alpha 1)
- HLA-DQA2 (major histocompatibility complex, class II, DQ alpha 2)
- HLA-DQB2 (major histocompatibility complex, class II, DQ beta 2)
- HLA-DRB1 (major histocompatibility complex, class II, DR beta 1)
- HLA-DRB5 (major histocompatibility complex, class II, DR beta 5)
- SRSF6 (serine and arginine rich splicing factor 6)
- TNFRSF10A (TNF receptor superfamily member 10a)
- TNFRSF10B (TNF receptor superfamily member 10b)
- TNFRSF21 (TNF receptor superfamily member 21)
- TNFRSF25 (TNF receptor superfamily member 25)
- TOR1A (torsin family 1 member A)
- TOR1B (torsin family 1 member B)
- WDR11 (WD repeat domain 11)
- ZNF398 (zinc finger protein 398)

Set: dr9
